Organism: Mus musculus
Source: CellMarker 2.0
Tissue: Brain
Condition: normal

Marker genes (55):
- Abcc9 (ATP-binding cassette, sub-family C member 9): experiment (PMID 30886411); single-cell sequencing (PMID 29545511)
- Acta2 (actin alpha 2, smooth muscle, aorta): experiment (PMID 32295886)
- Adap2 (ArfGAP with dual PH domains 2): single-cell sequencing (PMID 29545511)
- Airn (antisense Igf2r RNA): single-cell sequencing (PMID 29545511)
- Ano1 (anoctamin 1, calcium activated chloride channel): single-cell sequencing (PMID 29545511)
- Arhgap42 (Rho GTPase activating protein 42): single-cell sequencing (PMID 29545511)
- Atp13a5 (ATPase type 13A5): single-cell sequencing (PMID 29545511)
- Atp1a2 (ATPase, Na+/K+ transporting, alpha 2 polypeptide): single-cell sequencing (PMID 29545511)
- Cald1 (caldesmon 1): single-cell sequencing (PMID 29545511)
- Cobll1 (Cobl-like 1): single-cell sequencing (PMID 29545511)
- Col4a1 (collagen, type IV, alpha 1): single-cell sequencing (PMID 29545511)
- Col4a2 (collagen, type IV, alpha 2): single-cell sequencing (PMID 29545511)
- Dlc1 (deleted in liver cancer 1): single-cell sequencing (PMID 29545511)
- Dock6 (dedicator of cytokinesis 6): single-cell sequencing (PMID 29545511)
- Ednra (endothelin receptor type A): single-cell sequencing (PMID 29545511)
- Egflam (EGF-like, fibronectin type III and laminin G domains): single-cell sequencing (PMID 29545511)
- Epas1 (endothelial PAS domain protein 1): single-cell sequencing (PMID 29545511)
- Ets1 (Ets proto-oncogene 1, transcription factor): single-cell sequencing (PMID 29545511)
- Gjc1 (gap junction protein, gamma 1): single-cell sequencing (PMID 29545511)
- Gucy1a1 (guanylate cyclase 1, soluble, alpha 1): reported as Gucy1a3; single-cell sequencing (PMID 29545511)
- Igfbp7 (insulin-like growth factor binding protein 7): single-cell sequencing (PMID 29545511)
- Irag1 (inositol 1,4,5-triphosphate receptor associated 1): reported as Mrvi1; single-cell sequencing (PMID 29545511)
- Itga1 (integrin alpha 1): single-cell sequencing (PMID 29545511)
- Itih5 (inter-alpha-trypsin inhibitor, heavy chain 5): single-cell sequencing (PMID 29545511)
- Lama2 (laminin, alpha 2): single-cell sequencing (PMID 29545511)
- Lama4 (laminin, alpha 4): single-cell sequencing (PMID 29545511)
- Lamb1 (laminin B1): single-cell sequencing (PMID 29545511)
- Morrbid (myeloid RNA regulator of BCL2L11 induced cell death): reported as Gm14005; single-cell sequencing (PMID 29545511)
- Myh11 (myosin, heavy polypeptide 11, smooth muscle): experiment (PMID 31411560)
- Myh9 (myosin, heavy polypeptide 9, non-muscle): single-cell sequencing (PMID 29545511)
- Myo1b (myosin IB): single-cell sequencing (PMID 29545511)
- Nid1 (nidogen 1): single-cell sequencing (PMID 29545511)
- Notch3 (notch 3): single-cell sequencing (PMID 29545511)
- Pald1 (phosphatase domain containing, paladin 1): single-cell sequencing (PMID 29545511)
- Pde5a (phosphodiesterase 5A, cGMP-specific): single-cell sequencing (PMID 29545511)
- Pde8b (phosphodiesterase 8B): single-cell sequencing (PMID 29545511)
- Pdgfrb (platelet derived growth factor receptor, beta polypeptide): experiment (PMID 30886411); single-cell sequencing (PMID 29545511)
- Phldb2 (pleckstrin homology like domain, family B, member 2): single-cell sequencing (PMID 29545511)
- Plce1 (phospholipase C, epsilon 1): single-cell sequencing (PMID 29545511)
- Prom1 (prominin 1): reported as CD133; experiment (PMID 33229571)
- Rapgef5 (Rap guanine nucleotide exchange factor (GEF) 5): single-cell sequencing (PMID 29545511)
- Rbpms (RNA binding protein gene with multiple splicing): single-cell sequencing (PMID 29545511)
- Rgs5 (regulator of G-protein signaling 5): experiment (PMID 29545511); single-cell sequencing (PMID 29545511)
- Slc16a12 (solute carrier family 16 (monocarboxylic acid transporters), member 12): single-cell sequencing (PMID 29545511)
- Slc1a3 (solute carrier family 1 (glial high affinity glutamate transporter), member 3): experiment (PMID 33229571)
- Slc38a11 (solute carrier family 38, member 11): single-cell sequencing (PMID 29545511)
- Slc6a20a (solute carrier family 6 (neurotransmitter transporter), member 20A): single-cell sequencing (PMID 29545511)
- Sntb1 (syntrophin, basic 1): single-cell sequencing (PMID 29545511)
- Stard8 (StAR related lipid transfer domain containing 8): single-cell sequencing (PMID 29545511)
- Tagln (transgelin): experiment (PMID 32295886)
- Tns1 (tensin 1): single-cell sequencing (PMID 29545511)
- Tpm2 (tropomyosin 2, beta): experiment (PMID 32295886)
- Trpc3 (transient receptor potential cation channel, subfamily C, member 3): single-cell sequencing (PMID 29545511)
- Uaca (uveal autoantigen with coiled-coil domains and ankyrin repeats): single-cell sequencing (PMID 29545511)
- Vstm4 (V-set and transmembrane domain containing 4): single-cell sequencing (PMID 29545511)

Cell type: Smooth muscle cell, Brain
Cell Ontology: CL:0000192
Papers: Single-cell profiling of the developing mouse brain and spinal cord with split-pool barcoding. Science (New York, N.Y.) 2018 (PMID 29545511) | Scalable analysis of cell-type composition from single-cell transcriptomics using deep recurrent learning. Nature methods 2019 (PMID 30886411) | Molecular and anatomical organization of the dorsal raphe nucleus. eLife 2019 (PMID 31411560) | Redefining the heterogeneity of peripheral nerve cells in health and autoimmunity. Proceedings of the National Academy of Sciences of the United States of America 2020 (PMID 32295886) | High-resolution mouse subventricular zone stem-cell niche transcriptome reveals features of lineage, anatomy, and aging. Proceedings of the National Academy of Sciences of the United States of America 2020 (PMID 33229571)
